T4 neuron
Drosophila melanogaster, FlyBase phenotype annotations (phenotypic class, or the anatomical structure affected)

T neuron with its cell body posterior to the lobula plate and a cell body fiber that projects through the lobula plate and via the second optic chiasma, with little or no arborization, to medulla layer 10 (Fischbach and Dittrich, 1989; Shinomiya et al., 2019). It forms a fine arborization in medulla layers M9 and M10 and its axon then doubles back across the second optic chiasma to form bleb-type arborizations in a single layer of the lobula plate (Fischbach and Dittrich, 1989; Shinomiya et al., 2019). It is a cholinergic neuron (Mauss et al., 2014; Shinomiya et al., 2014). There are a large number of these cells, which are generated from neuroblasts that amplify by symmetric division (type III) before generating the T4 (and T5) neurons (Mora et al., 2018).

Identifier: FBbt:00003731
Synonyms: T neuron T4; T4
Parent terms: is a T neuron; is a secondary neuron; is a adult cholinergic neuron

Genes whose perturbation gives this phenotype (3):
- ato (atonal): ato<1> (somatic clone, third instar larval stage) PMID:29576424; ato<w> (adult stage) PMID:29576424; ato<1> (adult stage) PMID:29576424; 1 more
- brat (brain tumor): brat<KK113206> (somatic clone, third instar larval stage) PMID:29576424
- PlexA (Plexin A): PlexA<22> (P-stage) PMID:38738602
